Kinase: EPHA3 (EPH receptor A3)
Species: Homo sapiens
Database: KEA3, ARCHS4.coexp library
Content: genes co-expressed with the kinase across public RNA-seq samples

Co-expressed genes (300):
AASDHPPT, ABI2, ACTG1, ACTL6B, ACVR2A, ADD2, ADGRB3, ADGRL2, ADGRL3, ADGRV1, AFF2, AKAP6, AKT3, ANK2, ANKRD46, APC, ARHGAP21, ASXL3, ATAT1, ATCAY, ATL1, ATXN7L3B, AUTS2, BAZ2B, BLCAP,
BOC, BRD3, CACNA2D1, CADM1, CBX5, CCDC184, CCDC88A, CCSER1, CD200, CDH2, CDK5R1, CEP170, CHD7, CHL1, CLASP1, CLASP2, CRACD, CRISPLD1, CRMP1, CSRNP3, CTNNA2, CXADR, CXXC4, DACH1, DBN1,
DCC, DCHS1, DCLK1, DCLK2, DCX, DLX1, DLX2, DLX5, DNER, DPYSL2, DPYSL3, DPYSL4, DPYSL5, DRAXIN, DYNC1I2, EFR3B, EIF4G2, ELAVL2, ELAVL4, ENAH, ENO2, EPHA4, EPHA5, EPHA7, EPHB1,
EXOC5, FABP7, FAM110B, FAM13C, FAT3, FAT4, FBXO21, FEZ1, FGFBP3, FNBP1L, FOXG1, FSD1L, FXYD6, FZD3, GDAP1, GDAP1L1, GET1, GNG2, GNG3, GPR149, GRIA1, GRIA4, GSTA4, GTF2I, GUCY1A2,
HDAC2, HDAC9, HECTD2, HMGCR, HMGCS1, HSDL1, IFT81, IGFBPL1, ILDR2, INA, ISLR2, JAKMIP2, JPT1, KALRN, KBTBD6, KCNH7, KCNT2, KDM5B, KIAA0408, KIDINS220, KIF1B, KIF21A, KIF3A, KIFAP3, KLC1,
KLHDC8A, KLHL7, LHFPL6, LIX1, LNPK, LRCH2, LRRC49, LRRC7, LRRN3, MACROH2A2, MAGED1, MAGED2, MAGED4, MAGED4B, MAGI1, MAGI2, MAP1B, MAP2, MAP6, MAPK10, MAPK8, MARCHF6, MARCKS, MARCKSL1, MARK1,
MEGF10, MLLT11, MN1, MPDZ, MPP3, MSANTD3-TMEFF1, MSMO1, MTCL3, MYEF2, MYO16, NAP1L3, NBEA, NCAM1, NELL2, NOL4L, NOVA1, NPAS3, NR2F1, NREP, NRXN3, NTRK2, NXPH1, PAK3, PAK5, PCBP4,
PCDHB10, PCDHB15, PCDHB2, PCDHGB4, PCDHGB6, PDZRN4, PFN2, PGAP1, PHF21B, PHF6, PHYHIPL, PIK3R3, PJA1, PJA2, PKIA, PLXNA4, PNMA1, PNMA2, PNMA8A, POU3F2, POU3F3, POU3F4, PPFIA2, PPP2R3A, PTBP2,
PTPRD, PTPRO, PTPRS, PYGO1, QKI, RBFOX2, RCN2, REEP1, RFX3, RGMA, RGS17, RO60, ROBO1, RTN1, RTN3, RUFY2, RUFY3, RUNX1T1, SACS, SCHIP1, SCN3A, SEPTIN11, SERINC1, SGCB, SIAH3,
SKA2, SLC16A14, SLC17A6, SLC32A1, SLC44A5, SLCO5A1, SLITRK1, SNAPC3, SNCAIP, SOX1, SOX11, SOX2, SOX4, SOX6, SOX9, SP9, SPAG9, SRGAP3, SSBP2, ST8SIA1, ST8SIA2, STMN1, STMN2, STMN4, STOX2,
SYT11, TAGLN3, TCAF1, TCAF1P1, TCEAL7, TCF12, TCF4, TENM4, TERF2IP, TIA1, TMEM169, TMEM200C, TMEM35A, TMEM47, TMSB15A, TNKS, TP53BP1, TRIB2, TRIM2, TRIM36, TRO, TSPAN11, TTC3, TUB, TUBA1A,
TUBB, TUBB2A, TUBB2B, TUBB3, TULP4, UBE2E3, USP11, VANGL2, WASF1, WDR47, WNK3, WSB1, XPR1, YWHAQ, ZC2HC1A, ZFHX4, ZKSCAN1, ZNF260, ZNF292, ZNF300, ZNF532, ZNF536, ZNF608, ZNF704, ZNF91
